Curated Gene Ontology annotations of one organism
Evidence codes: EXP inferred from experiment; IDA direct assay; IEP expression pattern; IMP mutant phenotype; IPI physical interaction; ISS sequence or structural similarity; NAS non-traceable author statement

circadian rhythm (biological process, GO:0007623)
- BALDH (Benzaldehyde dehydrogenase, mitochondrial): involved in, IEP PMID:19292760
- Oc15 (Tricyclene synthase Oc15, chloroplastic): involved in, IEP PMID:12724546

determination of dorsal/ventral asymmetry (biological process, GO:0048262)
- DICH (Transcription factor DICHOTOMA): involved in, IMP PMID:10571179
- RAD (Transcription factor RADIALIS): involved in, IMP PMID:15790677
- CYC (Transcription factor CYCLOIDEA): involved in, IMP PMID:10571179
- DIVARICATA (Transcription factor DIVARICATA): involved in, IMP PMID:11937495

flower development (biological process, GO:0009908)
- DICH: involved in, IMP PMID:10571179
- RAD: involved in, IMP PMID:15790677
- CYC: involved in, IMP PMID:10571179; involved in, IMP PMID:8893002
- DIVARICATA: involved in, IMP PMID:11937495

green leaf volatile biosynthetic process (biological process, GO:0010597)
- BALDH: involved in, IDA PMID:19292760

pigment biosynthetic process (biological process, GO:0046148)
- AS1 (Aureusidin synthase): involved in, IDA PMID:11073455; involved in, IMP PMID:16832053
- Q33DV3 (Chalcone 4'-O-glucosyltransferase): involved in, IDA PMID:16832053

response to ethylene (biological process, GO:0009723)
- BAMT (Benzoate carboxyl methyltransferase): involved in, IEP PMID:14630969

specification of symmetry (biological process, GO:0009799)
- CYC: involved in, IMP PMID:8893002

terpenoid metabolic process (biological process, GO:0006721)
- ISY ((S)-8-oxocitronellyl enol synthase): involved in, IDA PMID:28701463

DNA-binding transcription factor activity (molecular function, GO:0003700)
- CYC: enables, NAS PMID:8893002

S-adenosyl-L-methionine:benzoic acid carboxyl methyl transferase activity (molecular function, GO:0080150)
- BAMT: enables, EXP PMID:10852939

acetaldehyde dehydrogenase (NAD+) activity (molecular function, GO:0140087)
- BALDH: enables, EXP PMID:19292760

acetaldehyde dehydrogenase (acetylating, NAD+) activity (molecular function, GO:0008774)
- BALDH: enables, IDA PMID:19292760

aldehyde dehydrogenase (NAD+) activity (molecular function, GO:0004029)
- BALDH: enables, IDA PMID:19292760

aureusidin synthase activity (molecular function, GO:0033793)
- AS1: enables, IDA PMID:11073455

benzaldehyde dehydrogenase (NAD+) activity (molecular function, GO:0018479)
- BALDH: enables, IDA PMID:19292760

copper ion binding (molecular function, GO:0005507)
- AS1: enables, IDA PMID:11073455

hexosyltransferase activity (molecular function, GO:0016758)
- Q33DV3: enables, IDA PMID:16832053

myrcene synthase activity (molecular function, GO:0050551)
- Oc15: enables, IDA PMID:12724546

oxidoreductase activity, acting on the CH-CH group of donors, NAD or NADP as acceptor (molecular function, GO:0016628)
- ISY: enables, IDA PMID:28701463

phenylacetaldehyde dehydrogenase (NAD+) activity (molecular function, GO:0008957)
- BALDH: enables, IDA PMID:19292760

protein binding (molecular function, GO:0005515)
- DEFA (Floral homeotic protein DEFICIENS): enables, IPI with UniProtKB:Q03378 PMID:23747397; enables, IPI with UniProtKB:Q03378 PMID:25330379; enables, IPI with UniProtKB:Q03378 PMID:8861961
- GLO (Floral homeotic protein GLOBOSA): enables, IPI with UniProtKB:P23706 PMID:23747397; enables, IPI with UniProtKB:P23706 PMID:25330379; enables, IPI with UniProtKB:P23706 PMID:8861961

terpene synthase activity (molecular function, GO:0010333)
- 0e23 (Tricyclene synthase 0e23, chloroplastic): enables, ISS
- 1e20 (Tricyclene synthase 1e20, chloroplastic): enables, ISS
- Oc15: enables, IDA PMID:12724546

chloroplast stroma (cellular component, GO:0009570)
- 0e23: located in, ISS
- 1e20: located in, ISS
- Oc15: located in, ISS

cytoplasm (cellular component, GO:0005737)
- Q33DV3: located in, IDA PMID:16832053

mitochondrion (cellular component, GO:0005739)
- BALDH: located in, IDA PMID:19292760

nucleus (cellular component, GO:0005634)
- MYB308 (Myb-related protein 308): located in, ISS
- MYB340 (Myb-related protein 340): located in, ISS
- CYC: located in, NAS PMID:8893002
- MYB330 (Myb-related protein 330): located in, ISS
- MYB315 (Myb-related protein 315): located in, ISS
- MYB305 (Myb-related protein 305): located in, ISS
- MYB306 (Myb-related protein 306): located in, ISS

vacuolar lumen (cellular component, GO:0005775)
- AS1: located in, IDA PMID:16832053

Organism: Antirrhinum majus
